Organism: Homo sapiens
Source: GTRD 20.06
Method: at least one ChIP-seq meta-cluster of the factor in the promoter, -1000 to +100 bp from the transcription start site

Bound genes (512):
ABHD16A, ABHD17C, AC005280.1, AC005540.1, AC005921.2, AC016831.1, AC020661.2, AC020891.1, AC023302.1, AC026191.1, AC078880.1, AC078929.1, AC090527.3, AC092941.1, AC092941.2, AC104472.1, AC104984.2, AC110769.2, ACAP2, ACTR3, ACYP2, ADAMTS7P4, ADD3, AGR2, AHR,
AHSA1, AK2, AKAP3, AKAP9, AL121759.2, AL133410.1, AL137003.2, AL138767.1, AL353708.1, AL355075.4, AL356859.1, AL691403.2, ALDH3A2, ALDOA, ANAPC7, ANG, ANKRD11, ANKRD17, ANXA2R, AP001619.1, AP3S2, APOH, APTX, ARAP2-AS1, ARID1A,
ARL14EP, ARPC4, ARPC4-TTLL3, ATG101, ATP10B, ATP13A3, ATP6V1D, ATPSCKMT, AZIN1, BCAP29, BCL2L15, BISPR, BLOC1S6, BOD1, BST2, BTAF1, BTF3, BTG3-AS1, BZW2, C1orf174, C4orf36, C5orf52, CACYBP, CARF, CASD1,
CCDC117, CCDC28A, CCDC28A-AS1, CCNA2, CCT5, CD24, CDH17, CDK17, CDKL3, CDKN1B, CENATAC, CENPA, CEP120, CEP350, CHD2, CHP1, CINP, CLASP1, CLDN12, CLHC1, CLNK, CMTM7, CNPY4, COMMD4, COQ2,
COQ5, CPSF2, CRYBG1, CSGALNACT1, CYP51A1, DCAKD, DDX21, DLGAP1-AS6, DMXL2, DNAAF10, DNAI4, DNAJA1, DNAJB12, DPY30, DSG1-AS1, DYM, DYNC1I2, ECPAS, EFCAB14, EGF, EHF, EIF2S1, EIF3B, EIF4A2, ENSG00000004866,
ENSG00000139323, ENSG00000187534, ENSG00000214106, ENSG00000226803, ENSG00000228437, ENSG00000233170, ENSG00000233255, ENSG00000233396, ENSG00000236352, ENSG00000237054, ENSG00000248942, ENSG00000251445, ENSG00000257512, ENSG00000258017, ENSG00000258790, ENSG00000259088, ENSG00000259171, ENSG00000260170, ENSG00000260806, ENSG00000262001, ENSG00000265257, ENSG00000267561, ENSG00000272162, ENSG00000272455, ENSG00000272888,
ENSG00000273015, ENSG00000273345, ENSG00000275674, ENSG00000277583, ENSG00000277599, ENSG00000278050, ENSG00000278963, ENSG00000282988, EPCAM, EPS15, ERCC1, ESYT1, EXD1, EXOSC7, FAM13A, FAM169A, FAM3D, FAM47E, FBXO38, FEZ2, FHDC1, FNDC3B, GARNL3, GAS5, GAU1,
GCC2-AS1, GCNT3, GEMIN2, GET1, GIRGL, GMEB1, GOSR1, GPNMB, GRK6, GULP1, H2AC16, H2AC25, H2AC7, H2BC14, H2BC15, H2BC16P, H2BC26, H2BC5, H2BC7, H3C10, H3C4, H3C6, H4C13, H4C3, HAVCR2,
HERC4, HIF1AN, HNRNPA2B1, HNRNPUL2, HNRNPUL2-BSCL2, HOXA-AS3, HOXA9, HOXB6, hsa-mir-423, HSP90AA1, HSPD1, HSPE1, HSPE1-MOB4, HSPH1, IGFL4, IL20RA, ILF2, ITFG1, ITGB5, ITK, KBTBD2, KDM3A, KDSR, KLRK1, LANCL2,
LCOR, LEKR1, LIMA1, LINC-PINT, LINC01767, LINC01806, LINC02331, LINC02366, LINC02756, LINC02823, LINC02864, LINC02983, LNCTAM34A, LNPEP, LOC105369908, LOC105373888, LOC105374235, LOC124905716, LOC646012, LRIG3, LRRC41, LRRC66, LSG1, LSM5, LSM8,
MACC1, MALSU1, MAML3, MAN2C1, MAP3K1, MARF1, MCU, MDM2, MED16, MED7, MEF2C, MEIS2, METTL21A, METTL5, MFAP1, MICU1, MIGA1, MOCS2-DT, MORC4, MORF4L2, MPPE1, MRM3, MRPL15, MRPL18, MRPL20,
MRPL48, MRPL51, MRPS27, MTERF1, MTHFS, MUC13, MVB12A, MYBPC1, MYH9, MYH9-DT, MYL12B, MYO1A, MYOF, NAV3, NCAPD2, NCEH1, NDE1, NDUFA9, NDUFB1, NDUFS4, NDUFV2, NEDD4, NEMF, NEMP1, NFKB1,
NFS1, NGRN, NHP2, NKAPD1, NLN, NMT1, NOP10, NSA2, NSRP1, NT5C3A, NUCKS1, NUDCD3, NUDT4, NUP153, NUP155, NUP93, NUTM1, ODAD3, OGDH, PAIP1, PAPOLA, PAPSS2, PAQR3, PARK7, PCDH12,
PCNX4, PDIA4, PDSS1, PGCKA1, PHKB, PIH1D2, PJA2, PKN2-AS1, PLEKHA1, PLS1, PNLIPRP1, PNRC2, POLQ, PPFIBP2, PPP1CB, PPP2R2A, PPP4R3B, PPP6R1, PRDM1, PRKCI, PRKCSH, PRMT9, PRORP, PRR5L, PRRC1,
PSME2P3, PTCD3, PWWP3A, R3HDM1, RABGAP1L, RAD1, RAD54B, RANGAP1, RBIS, RBM23, RCAN1, RGS20, RHOT1, RINT1, RN7SL346P, RNA5SP21, RNASE4, RNF111, RNF186-AS1, RNU4ATAC, RNU5D-1, RNU5E-4P, RNU5F-1, RNU6-9, RNU7-3P,
RNY3, RPA3, RPL21, RPL23, RPL32, RPL37, RPL7L1, RPPH1, RPS12, RPS15A, RPS24, RPS27A, RSL24D1, RTN4, SARNP, SAV1, SBF2, SBNO1, SCP2, SCUBE2, SEL1L, SELENOW, SERPINB5, SETD5, SFPQ,
SINHCAF, SLC12A2, SLC12A2-DT, SLC17A5, SLC30A6-DT, SLC3A2, SLC41A2, SLC4A1AP, SLC7A6, SLF1, SMAGP, SMARCAD1, SMARCAD1-DT, SMG8, SMIM10L1, SNHG1, SNHG8, SNORA63B, SNORD16, SNORD18A, SNORD25, SNORD26, SNORD27, SNORD72, SNX8,
SP110, SPATS2L, SPINK5, SPRY1, SRBD1, SRI, SRSF11, SSBP1, ST13, ST7-OT4, ST7L, STAMBP, STAT1, STRIP1, SUGT1, SUGT1-DT, SUPT7L, SWAP70, SYS1, SYS1-DBNDD2, TACC2, TACO1, TADA3, TAF12, TAF6,
TANK, TCP1, TCP11L2, TECPR2, TGFBR2, TGIF1, THAP2, THUMPD3, TIMELESS, TM4SF4, TMED10, TMEM14B, TMEM167A, TMEM183A, TMEM209, TMEM260, TMEM94, TNPO1, TRA2B, TRIM41, TRIM5, TSPAN12, TTC17, TTC9C, TTLL13,
TXNRD1, UBB, UBE2B, UBLCP1, UGP2, UQCRH, USF1, USP3-AS1, USP32, USP53, USP54, USP8, VIPAS39, VRK2, VRK3, VWA8, WDR75, WEE2-AS1, WIPF2, XPNPEP3, XPR1, YJU2, YWHAZ, Y_RNA, ZBED5,
ZBED5-AS1, ZBED8L, ZBTB37, ZFC3H1, ZNF12, ZNF217, ZNF473, ZNF484, ZNF638, ZRANB3, ZSWIM8, ZZZ3

Factor: ATF5 (activating transcription factor 5)
